Compound: BPIQ-II hydrochloride
Species: Homo sapiens
Database: Probes & Drugs

Targets (4):
- EGFR (epidermal growth factor receptor): biochemical pActivity 11.1; cellular pActivity 7.34
- EPHB2 (EPH receptor B2): biochemical pActivity 4.74
- FBP1 (fructose-bisphosphatase 1): biochemical pActivity 5.4
- MKNK1 (MAPK interacting serine/threonine kinase 1): biochemical pActivity 5.55
